Organism: Arabidopsis thaliana
Source: Gene Ontology annotations
Aspect: biological process
Evidence codes: IBA biological aspect of ancestor; IEA electronic annotation; IMP mutant phenotype; ISS sequence or structural similarity

Genes annotated directly (13):
- AT1G12790 (DNA ligase-like protein): involved in, IMP PMID:16394097; IBA
- AT2G24970 (spindle/kinetochore-associated protein): involved in, IEA; IBA
- AT3G48210 (kinetochore protein): involved in, IEA; IBA
- AT3G55860 (uncharacterized protein): involved in, IEA
- AT3G60660 (spindle/kinetochore-associated-like protein): involved in, IEA; IBA
- AT5G06590 (uncharacterized protein): involved in, IEA
- ATZW10 (centromere/kinetochore protein, putative (ZW10)): acts upstream of or within, ISS PMID:9298984
- EMB3006 (embryo defective 3006): acts upstream of or within, IMP PMID:34850467
- MPS1 (multipolar spindle 1): acts upstream of or within, IMP PMID:19500302 | involved in, IBA
- SPO11-2 (sporulation 11-2): acts upstream of or within, IMP PMID:17018031
- TOP3A (topoisomerase 3alpha): acts upstream of or within, IMP PMID:19096507
- TTN7 (Structural maintenance of chromosomes (SMC) family protein): involved in, IMP PMID:11846874
- TTN8 (Structural maintenance of chromosomes (SMC) family protein): involved in, IMP PMID:11846874; IEA

Genes annotated directly: involved in, IBA (7):
MCC1, TSL, PPK1, TOP1ALPHA, TOP1BETA, AT5G16800, AT4G31210

Further genes annotated to more specific terms (124):
- AHP2
- ASY1 (DNA-binding HORMA family protein)
- ASY2 (DNA-binding HORMA family protein)
- ASY3 (asynaptic protein)
- AT1G03290 (ELKS/Rab6-interacting/CAST family protein)
- AT1G09200 (Histone superfamily protein)
- AT1G11060 (WAPL (Wings apart-like protein regulation of heterochromatin) protein)
- AT1G13370 (Histone superfamily protein)
- AT1G18550 (ATP binding microtubule motor family protein)
- AT1G20570 (Spc97 / Spc98 family of spindle pole body (SBP) component)
- AT1G33500 (tropomyosin)
- AT1G48360 (zinc ion binding/nucleic acid binding/hydrolase)
- AT1G55550 (P-loop containing nucleoside triphosphate hydrolases superfamily protein)
- AT1G61000 (kinetochore protein)
- AT1G61030 (WAPL (Wings apart-like protein regulation of heterochromatin) protein)
- AT1G75600 (Histone superfamily protein)
- AT1G78790 (centromere protein X)
- AT2G20616 (QWRF motif protein (DUF566))
- AT2G21980 (HAUS augmin-like complex subunit)
- AT2G28620 (P-loop containing nucleoside triphosphate hydrolases superfamily protein)
- AT2G36200 (P-loop containing nucleoside triphosphate hydrolases superfamily protein)
- AT2G37420 (ATP binding microtubule motor family protein)
- AT3G01015 (TPX2 (targeting protein for Xklp2) protein family)
- AT3G10440 (Shugoshin C terminus)
- AT3G27360 (Histone superfamily protein)
- AT3G28370 (spindle assembly checkpoint component)
- AT3G43610 (Spc97 / Spc98 family of spindle pole body (SBP) component)
- AT3G44050 (P-loop containing nucleoside triphosphate hydrolases superfamily protein)
- AT3G44960 (shugoshin)
- AT3G45850 (P-loop containing nucleoside triphosphate hydrolases superfamily protein)
- AT3G56900 (Transducin/WD40 repeat-like superfamily protein)
- AT3G57060 (binding protein)
- AT3G63480 (ATP binding microtubule motor family protein)
- AT4G14970 (fanconi anemia group D2 protein)
- AT4G15890 (binding protein)
- AT4G18490 (uncharacterized protein)
- AT4G24710 (pachytene checkpoint-like protein)
- AT4G40030 (Histone superfamily protein)
- AT4G40040 (Histone superfamily protein)
- AT5G04320 (Shugoshin C terminus)
- AT5G07170 (Cell cycle regulated microtubule associated protein)
- AT5G10390 (Histone superfamily protein)
- AT5G10400 (Histone superfamily protein)
- AT5G10980 (Histone superfamily protein)
- AT5G12910 (Histone superfamily protein)
- AT5G15510 (TPX2 (targeting protein for Xklp2) protein family)
- AT5G17410 (Spc97 / Spc98 family of spindle pole body (SBP) component)
- AT5G27550 (P-loop containing nucleoside triphosphate hydrolases superfamily protein)
- AT5G27950 (P-loop containing nucleoside triphosphate hydrolases superfamily protein)
- AT5G37478 (TPX2 (targeting protein for Xklp2) protein family)
- AT5G44270 (TPX2 (targeting protein for Xklp2) protein family)
- AT5G50930 (Histone superfamily protein)
- AT5G60930 (P-loop containing nucleoside triphosphate hydrolases superfamily protein)
- AT5G65360 (Histone superfamily protein)
- ATK1 (kinesin 1)
- ATK2 (kinesin 2)
- ATK3 (kinesin 3)
- ATK5 (kinesin 5)
- ATM (Serine/Threonine-kinase ATM-like protein)
- ATSMC2 (Structural maintenance of chromosomes (SMC) family protein)
- ATSPO11-1 (Spo11/DNA topoisomerase VI, subunit A protein)
- AUG1 (HAUS augmin-like complex subunit)
- AUG2 (HAUS augmin-like complex subunit)
- AUG3 (HAUS augmin-like complex subunit)
- AUG4 (HAUS augmin-like complex subunit)
- AUG5 (HAUS augmin-like complex subunit)
- AUG6 (HAUS augmin-like complex subunit)
- AUG7 (nuclear matrix protein)
- CENP-C (centromere protein C)
- CTF7 (protein CTF7)
- DMC1 (DNA repair (Rad51) family protein)
- EB1a (microtubule end binding protein EB1A)
- EB1B (end binding protein 1B)
- EB1C (end binding protein 1C)
- EDE1 (ENDOSPERM DEFECTIVE protein (DUF566))
- EMB2656 (ARM repeat superfamily protein)
- EMB2795 (condensin complex subunit)
- ESP
- FRA1 (P-loop containing nucleoside triphosphate hydrolases superfamily protein)
- GCP2 (gamma-tubulin complex protein 2)
- GCP4 (GAMMA-TUBULIN COMPLEX PROTEIN 4)
- GIP1
- GIP2 (mitotic-spindle organizing 1B-like protein (DUF3743))
- HEB1 (ARM repeat superfamily protein)
- HEB2 (condensin-2 complex subunit H2-like protein)
- HEI10 (RING/U-box superfamily protein)
- HTR11 (histone 3 11)
- HTR12 (Histone superfamily protein)
- KICP-02 (ATP binding microtubule motor family protein)
- MAD1 (mitotic checkpoint family protein)
- MGH3 (male-gamete-specific histone H3)
- MIS12 (minichromosome instability 12 (mis12)-like protein)
- MMD1 (RING/FYVE/PHD zinc finger superfamily protein)
- MSH4 (MUTS-like protein 4)
- MSH5 (MUTS-homologue 5)
- MUS81 (Restriction endonuclease, type II-like superfamily protein)
- PHS1
- PRD1 (putative recombination initiation defect 1)
- PRD3 (putative recombination initiation defects 3)
- QWRF2 (QWRF motif protein (DUF566))
- QWRF3 (QWRF motif protein (DUF566))
- QWRF4 (QWRF motif protein (DUF566))
- QWRF6 (QWRF motif protein (DUF566))
- QWRF7 (QWRF motif protein (DUF566))
- QWRF8 (QWRF motif protein (DUF566))
- QWRF9 (QWRF motif protein (DUF566))
- RBR1 (retinoblastoma-related 1)
- RCK (DNA helicase ROCK-N-ROLLERS)
- RPA1A (replication protein A 1A)
- SCC3 (sister-chromatid cohesion protein 3)
- SCO3 (SNOWY COTYLEDON protein (DUF566))
- SDS (Cyclin family protein)
- SMC2 (structural maintenance of chromosomes 2)
- SMC3
- SMG7 (Telomerase activating protein Est1)
- SPC98 (spindle pole body component 98)
- SUN1 (SAD1/UNC-84 domain protein 1)
- SUN2 (SAD1/UNC-84 domain protein 2)
- SYN1 (Rad21/Rec8-like family protein)
- TOPII (topoisomerase II)
- TPX2
- TUBG1 (gamma-tubulin)
- ZYP1a (Myosin heavy chain-related protein)
- ZYP1b (Myosin heavy chain-related protein)

GO term: chromosome segregation
The process in which genetic material, in the form of chromosomes, is organized into specific structures and then physically separated and apportioned to two or more sets. In eukaryotes, chromosome segregation begins with the condensation of chromosomes, includes chromosome separation, and ends when chromosomes have completed movement to the spindle poles.
Identifier: GO:0007059
Synonyms: chromosome division
Parent terms: is a cell cycle process
Child terms with annotated genes: spindle assembly (48); chromosome separation (3); nuclear chromosome segregation (96)
